Gene list: keratinocytes
Species: Homo sapiens
Database: Harmonizome dataset Phosphosite Textmining Biological Term Annotations
Set type: biological term
Association: protein-biological term associations by occurrence of biological term in abstracts of publications describing phosphosite on protein
Measurement: association by text-mining

Genes (92):
AHR, AJUBA, AKT1, ATM, BAD, BNC1, CAMK2A, CCNB1, CD247, CDCP1, CDK1, CDK6, CDKN1A, CDKN1B, CEBPA, CEBPB, CHEK1, CHEK2, CLDN4, COL17A1, CREB1, CTNNB1, DCLRE1C, DLX3, E2F1,
EGFR, EIF4E, EIF4EBP1, EPHA4, FOXO1, FOXO3, FRS2, GJA1, GLI1, GSK3A, GSK3B, H2AX, H3C1, IRS1, ITGB4, JUN, KRT17, KRT18, KRT8, MAPK1, MAPK14, MAPK3, MAPK8, MAPK9, MARCKS,
MDM2, MET, MST1R, MTOR, MYC, NEDD9, PAK1, PDPK1, PEA15, PLEC, PPARGC1A, PRKAA1, PRKCD, PRKCZ, PTK2, PTK6, PXN, RAF1, RB1, RIPK4, RMDN3, RPS6KA4, RPS6KA5, RPS6KB1, RXRA,
S100A11, S100A9, SERPINA1, SP1, SRC, STAT1, STAT3, TGFBR3, TGM1, TOM1L1, TP53, TP63, USF1, VCL, WWOX, YAP1, ZBTB16
